Organism: Homo sapiens
Source: Probes & Drugs

Targets (4):
- OPRD1 (opioid receptor delta 1): biochemical pActivity 7.82
- OPRK1 (opioid receptor kappa 1): biochemical pActivity 5.71
- OPRL1 (opioid related nociceptin receptor 1): biochemical pActivity 7.95
- OPRM1 (opioid receptor mu 1): biochemical pActivity 9.15

Compound: M3P6S
